Gene set: Adult Synovial Sarcoma
Species: Homo sapiens
Database: Harmonizome dataset DisGeNET Gene-Disease Associations
Link: https://www.disgenet.org/browser/0/1/0/C0278660
Set type: disease
Association: gene-disease associations curated from genetic association studies
Measurement: genetic association by data aggregation from genome-wide association and other genetic association studies

Genes (188):
ABCB1, ABCC1, ADAM17, AHSA1, AIMP2, ALK, ANKRD36B, APC, ATF2, ATRX, AXIN2, BANF1, BCL2, BCOR, BIK, BRD9, CCNB3, CCND1, CD274, CD34, CD38, CD68, CD99, CDH1, CDK4,
CDK9, CDKN1A, CDKN1B, CDKN2A, CDKN3, CIB1, CIC, CRK, CTAG1A, CTAG1B, CTNNB1, CXCL12, CXCR4, DUSP6, EGFR, EGR1, ELF3, ELK1, ENO2, EP300, EPHB2, ERBB2, ETFA, EWSR1, EZH2,
EZR, FGFR2, FLVCR1, FOLH1, FOXM1, FOXO1, FXYD5, FZD10, GINS1, GRAP2, GSK3B, HDAC9, HEATR3, HGF, HLA-A, HLA-C, HMGA1, HMGA2, HPSE, IFNG, IGF1, IGF1R, IGF2, IL1A, IL1B,
IL6, INHA, KCNH4, KCNH8, KDM2B, KIDINS220, KIT, KLHL34, KRT7, LBH, MAGEA1, MAGEA4, MAP2K7, MAPK1, MAPK14, MAPK3, MAPK8, MB, MBD2, MDM2, MED1, MET, MIB1, MKI67, MLLT10,
MMP14, MMP2, MMP9, MUC1, MYCN, NANS, NCOA3, NEDD4, NGDN, NKX2-2, NME1, NR4A3, NUPR1, OAT, PAX2, PAX3, PAX7, PAX8, PCNA, PDCD1, PDGFRA, PIAS4, PIEZO1, PIK3CA, PIK3CB,
PIK3CD, PIK3CG, PLK1, POLDIP2, PPRC1, PRAME, PRM3, PROM1, PTEN, PTGS2, PWWP3B, RAC1, RASAL3, RASSF1, RBBP8, REPS2, RNF19A, RPL34, S100A4, SALL2, SHCBP1, SIRT1, SIRT2, SLC12A3, SLC12A9,
SLC3A1, SMARCA1, SMARCA2, SMARCB1, SMN1, SMN2, SMUG1, SNAP23, SOX10, SOX2, SRC, SS18, SS18L1, SS18L2, SSX1, SSX2, SSX2B, SSX4, STAT3, STAT6, SYCP1, SYP, SYT1, TAFAZZIN, TAGLN,
TAP1, TBC1D25, TGFB1, TLE1, TNF, TP53, TSPAN31, USP6, VAMP3, VEGFA, VIM, YBX1, ZNF654
